Organism: Homo sapiens
Source: Rat Genome Database disease ontology annotations
Evidence codes: IAGP association of genotype and phenotype

Genes annotated directly (7):
- ADNP (activity dependent neuroprotector homeobox): IAGP from ClinVar PMID:24531329
- EP300 (EP300 lysine acetyltransferase): IAGP from ClinVar
- GATAD2B (GATA zinc finger domain containing 2B): IAGP from ClinVar PMID:25741868
- NGLY1 (N-glycanase 1): IAGP from ClinVar PMID:16199547
- SLC17A5 (solute carrier family 17 member 5): IAGP from ClinVar
- TICAM1 (TIR domain containing adaptor molecule 1): IAGP from ClinVar PMID:25741868
- TTN (titin): IAGP from ClinVar PMID:25741868

Disease: Anisocoria
Unequal pupil size, which may represent a benign physiologic variant or a manifestation of disease. Pathologic anisocoria reflects an abnormality in the musculature of the iris (IRIS DISEASES) or in the parasympathetic or sympathetic pathways that innervate the pupil. Physiologic anisocoria refers to an asymmetry of pupil diameter, usually less than 2mm, that is not associated with disease.
Identifier: DOID:9006650
Synonyms: Physiologic Anisocoria; Pupil Diameter Unequal; Pupillary Size Inequality
Parent terms: is a pupil disease
